# PMC9528698-NIHMS1835045-supplement-Supp Table 11 1.xlsx-TTN control-Gene TTN

Organism: Homo sapiens
Source: Enrichr library Rummagene kinases
Set type: gene sets mined from supplementary tables of open-access papers
Resource: https://rummagene.com/

Genes (431):
IRAG1, PHF21B, COL12A1, COMMD1, SH3RF3, COL8A1, SLCO1B7, CHKA, ARHGAP24, ANKRD31, FRRS1, CD160, PRICKLE1, ACKR4, ADH4, ALDH6A1, ALCAM, MBNL3, SYT10, RERGL, SYTL2, ACADL, ITPR2, C5AR1, N4BP2L1,
STRADB, CHRNE, USP53, TMEM108, CYSLTR1, CYP2U1, PTPN14, AGMO, PSG7, KLHL36, SPRED2, IPO11, ARHGAP42, MTM1, KCND2, RIMOC1, SLC7A8, VPS41, PIK3R1, PCSK5, MTURN, HYAL4, HEG1, PIWIL4, PLCE1,
CEP120, KIFAP3, FMO5, SPAM1, DIXDC1, PTPN3, PSG8, SV2C, VWA5B1, PRMT8, CASD1, LTBP1, ABTB2, SLITRK4, RSPO3, VSNL1, GUF1, FKBP5, NUP210L, PKD2, DAAM2, BICD1, CC2D2A, ARHGAP26, CENPC,
GLIPR1L2, PDE3B, TUBE1, NRK, KCNMB4, DNAI3, FGFR1OP2, MYBPC2, SCARB2, PAPLN, RGS13, TEX9, SRCIN1, SMC6, CHIC2, PPP2R2B, MRAP2, PROS1, SGTB, MED14, SPOCK1, COL9A1, MED12L, MTHFD2L, COL23A1,
SLCO1B1, STXBP5L, DNAH12, EMC10, PPEF1, PHYHD1, HPGDS, DNM3, SLC35G1, SLC6A1, PIK3IP1, SULF1, NPNT, APBB2, CHD1L, RPGR, CCNJL, ERAP1, CREB5, CA12, CEACAM1, SHC3, BBX, PAFAH2, ILDR2,
EXOC6, MINDY3, NOSTRIN, LIMA1, FNDC3B, MFAP3, B3GALT5, FGD4, KLHL25, WASL, HBP1, MLF1, MSMO1, AK3, NEB, PREP, PKHD1L1, CFAP70, SLC4A7, SH3GL3, WDPCP, SMCO2, GREB1L, TRIM23, CDC14A,
PRDM8, RHOBTB1, CNGB1, SMOC2, FOXP4, BTBD8, INSL6, ELP1, FOXO3, MID1, PRKAB1, OSGIN2, PREX2, EDA2R, TPM3, SPDYA, PDLIM1, MYLK, INTU, PDZD2, KCNAB2, RBL2, FAM227B, MMP2, CEACAM5,
ERI2, ARRDC3, ERN1, ATP2C1, RASSF9, CDKL5, SHOC1, PRKD1, PARP8, BICC1, KCNT2, NEK11, DPYSL2, EXT1, TINAG, ERCC6L2, GXYLT1, MAP3K7, BACH2, URB1, GOLGA7B, MNS1, HEPH, MBOAT2, AQP9,
ALG13, MAP2, CHST3, CEACAM7, SFRP5, PFKFB1, ANTXR1, MADD, KLHL3, DZIP3, HDDC2, CFAP95, PLA2G5, RNF24, KIF1A, UNC80, LIX1, RPS6KA2, MYH11, ATP1B4, HRH4, TMEM71, OIP5, NSG2, ATP1A4,
MYBPC1, TBPL1, SHC4, FLACC1, LRTM3, PDE7A, PRICKLE2, KCNMB2, RNF146, DUSP11, ZNF106, SCGB3A2, ELOVL6, RFTN2, KATNAL2, SLC7A11, TSC22D2, UNC5D, CEACAM6, SLN, ZNF189, DMTF1, NPR3, OSBPL1A, AZIN1,
PPP1R36, HCLS1, PPM1E, SNX8, OIT3, GLRB, SLCO6A1, RBPMS, ANKRA2, MFSD1, PITX2, ART4, AHRR, GIN1, ERCC4, FAT3, UST, CYREN, ZMAT1, FRMD4B, C6, TAB3, MSH4, PSG6, PRCP,
CARMIL1, ERLEC1, NXPE3, PAPSS2, PWWP3B, APPL2, SLAIN2, CASP8, ADGRL3, GPR63, DLGAP1, CHSY3, STARD4, SLC8A3, MAOA, GABRB1, CREBRF, PLA1A, DCBLD2, PCNX2, TWSG1, PSG3, SMOC1, ADAM2, GEMIN8,
TG, UCP1, COPS7B, SLC66A2, SLC16A12, FAM149B1, FMO4, CD226, GPR176, PTCHD4, ALDH1A2, SESN3, IL7, ZC2HC1A, SLC1A3, UACA, JAK2, MAP3K7CL, RIDA, PIK3C2G, STAT4, LPCAT2, CA8, HACL1, PKP1,
PTCH1, SLCO1B3, EPB41L4B, EPHA7, GLT8D2, SPINK1, SLC6A6, HMGN2, CLEC16A, ALDOB, CRISPLD1, BRCA2, COTL1, RTTN, ATRNL1, FAM20A, RMDN2, PSG4, SPATA6L, SPRED1, IL31RA, ZNF827, YWHAG, BCL2, FLI1,
DNAAF11, FAM169A, ATAD2, PCDH9, IPCEF1, FMR1, TRPC1, PLP1, ADGRF4, ACSS3, GEN1, RBM46, RAPGEF3, RBKS, CFAP58, ABCG2, PALM2AKAP2, FAM184A, ITGA1, DOCK5, TMEM185A, CFAP61, ANTXR2, MTMR14, AMPD3,
SRARP, PHLDA1, ATOSA, DHRS3, PSG1, ATP10D, ATP11B, LDLRAD4, GNAT3, PPP1CB, MATN2, GPR173, IRAK3, GREB1, SLC14A1, PAQR3, SLX4IP, PTGFR, LIFR, TTLL7, SLA, FAT4, PLSCR4, ACE2, ARSJ,
CPED1, CDC37L1, KCNG2, TFDP2, NFE2L1, EFCAB3, DYNC2H1, CRACDL, UBR4, SLC48A1, TMTC1, PIP4P2, ASB17, RNF217, RAB11FIP1, SPINK2, ADAM22, MUC13, ARHGAP28, C1QTNF7, PPM1B, PSG9, IMPG2, TIMMDC1, TXK,
UBE3A, ZSWIM6, MPP4, SOD2, NAAA, AMPH

Study: PMC9528698
